Organism: Drosophila melanogaster
Source: Alliance of Genome Resources disease annotations
Evidence codes: IEA electronic annotation

Associated genes (6):
- Sec61alpha (Sec61 alpha subunit): implicated via orthology, IEA based on SEC61A1 (Hsa)
- CG4230 (uncharacterized protein): implicated via orthology, IEA based on hax1 (Dre)
- chif (chiffon): implicated via orthology, IEA based on DBF4 (Sce)
- sens-2 (senseless-2): implicated via orthology, IEA based on Gfi1 (Mmu)
- Srp68 (Signal recognition particle 68): implicated via orthology, IEA based on SRP68 (Hsa)
- zetaCOP (Coat Protein (coatomer) zeta): implicated via orthology, IEA based on COPZ1 (Hsa)

Further genes annotated to more specific terms (5):
Srp54k, WASp, Vps45, G6P, jagn

Disease: severe congenital neutropenia
A neutropenia characterized by a maturation arrest of granulopoiesis at the level or promyelocytes and early onset of severe bacterial infections.
Identifier: DOID:0050590
Synonyms: congenital neutropenia; primary neutropenia; severe infantile genetic agranulocytosis; severe infantile genetic neutropenia
Parent terms: is a physical disorder; is a neutropenia
Child terms with annotated genes: X-linked severe congenital neutropenia (1); autosomal dominant severe congenital neutropenia (2); severe congenital neutropenia 5 (1); severe congenital neutropenia 3 (1); severe congenital neutropenia 6 (1); severe congenital neutropenia 4 (1)
